Transcription factor: NPAS4 (neuronal PAS domain protein 4)
Species: Homo sapiens
Database: ChEA3 tissue library, fibroblast
Content: genes co-expressed with the factor in samples of this tissue

Co-expressed genes (300):
RP11-145A3.4 RP11-404K5.1 RP11-852E15.1 GS1-115M3.4 RP11-404K5.2 SNRPGP17 RPL27P12 RP11-393N4.1 RPS3AP24 OR2D3 PHB1P20 CTD-2320J21.1 RP11-137D19.1 HMGN2P9 RP4-607J2.1 RP11-681H10.1 RPL23AP4 RP1-223D17.1 EZH2P1 ELSPBP1 OR1Q1 HMGN2P47 RP11-1085N6.1 HMGN2P35 RPL26P34
HMGB1P30 AQP7P4 FKBP4P6 TMED6 TUBB8P4 OR56A7P RP11-347C12.9 RP4-559A3.7 RP5-875H3.2 SNRPEP10 RP11-810D13.1 CSNK1A1P3 RP11-686G8.1 AC013264.1 RP11-680L20.1 ODAD2P1 CTD-2530H12.5 CYP27B1 RP11-220H4.6 GEMIN8P4 MAGEA9B ACTN4 AL513412.1 RPL12P28 ATN1
TEX14BP LASP1 SRF CTB-51E13.1 FLNA SPEG MYH9 PTMS ARHGEF17 MICALL1 CTD-2021A8.2 CTD-2312P21.1 HMGN2P21 RP11-1029M24.4 TEAD3 CKS1BP7 GALNT14 ACTN1 KCNA3 RPL23AP39 CA4 ATXN2L AC008746.5 ZYX FOXM1
ANKRD52 MYO1C INPPL1 RP11-147I11.1 GSK3A ZDHHC8 TEC MYL9 CNN1 CTC-431G16.3 CTA-313A17.2 MRTFA RPL35P8 LHX2 TAGLN SYDE1 PRRC2A CCDC73 TAF5 NCOR2 RAVER1 RP11-157L10.1 STBD1 HNRNPUL2 PCNX3
CDC42EP1 ERCC2 DAPK3 SRRM2 KRABD3 FOXP4 RP11-22B23.1 DVL3 PLCB3 UBQLN4 MBOAT1 KMT2B RAI1 TNS1 XPO6 KLF16 SCAF1 BCAR1 MDC1 GANAB RECQL4 MICAL3 CHST3 ERF NBPF22P
SORBS3 RP11-98L12.2 CPSF7 SPOCD1 DGKZ CDH24 CPSF1 CTD-2318O12.1 CAVIN1 JPH2 SF1 RPL35AP19 PRKACA QRSL1P2 CASKIN2 ZNF142 DUSP2 GRK2 MLLT1 MGRN1 EHBP1L1 PLEKHG2 DIP2C COL1A1 RP11-797J4.1
LMOD1 AC013268.3 SPMIP10 PIEZO1 RPL21P10 GSTA3 CCN1 VASP NLGN2 PRR12 GCH1 MYO9B ZNF865 SNRPCP4 PACS1 U2AF2 SERPINH1 ACTG1 HNRNPUL1 RHOT2 NF1P3 SLC7A1 CTPS1 SSRP1 ARHGDIA
HIRA ZMIZ2 SYMPK CIC MAP7D1 ATP2A2 FAM47E-STBD1 TEX261 BEX1 BCL9L EDC4 TAF1C RPS6KA4 SRCAP SEC16A LMF2 FERMT2 NPM1P47 FANCD2P2 GNB1 PDLIM7 GNA11 PACSIN2 SRRT UBALD1
HNRNPUL2-BSCL2 PPRC1 ARHGAP23 NACC1 C15orf62 SLC7A5 SPINDOC TPM4 MED25 HCFC1 OSBPL9P2 PTBP1 NDOR1 RP11-460N20.3 TLN1 RIPOR1 SPEM1 GGA3 TGFB1 SUN2 DAGLA TELO2 PATL1 WIZ TFDP1
RP11-183C12.1 REXO1 AC073465.3 ZBTB12 ARHGAP33 RP11-551L14.7 CTIF SLC4A2 PPARD MYADM AMH RBMY2QP AC093838.4 WNK1 AC015922.7 LLGL1 H2AX KLC2 EIF4G1 ATXN7L3 ZNF512B CIZ1 CHSY1 RIN3 HDAC7
GAPDHP22 VCL FAM120A SF3A2 LOXL2 MPRIP RP11-798K23.5 CARM1 ARHGEF1 CAPN15 CDKL4 MED15 TESK1 TRMT112P3 DENND4B KLHL17 HMGN2P24 WDTC1 YWHAH PPP1R12C ELF4 MSN TCF3 RNF182 MAP4
CBX1 CTDNEP1 KMT2D UBTF GPR107 RANGAP1 PPP6R1 KHSRP CHTF18 PTPRJ PTPRF CLSTN1 DLGAP4 MAPKAPK2 VARS1 SRC MINK1 FBRS RP11-335G20.7 MYO7B INO80E TAF15 KIFC3 ZNF653 AC138969.4
